positive regulation of hepatocyte differentiation
Mus musculus, Gene Ontology annotations

Any process that activates or increases the rate or extent of hepatocyte differentiation.

Identifier: GO:0070368
Synonyms: positive regulation of liver cell differentiation; up regulation of hepatocyte differentiation; up-regulation of hepatocyte differentiation; upregulation of hepatocyte differentiation
Parent terms: is a positive regulation of epithelial cell differentiation; is a positive regulation of multicellular organismal process; is a regulation of hepatocyte differentiation
Regulates: positively regulates hepatocyte differentiation
Aspect: biological process
Evidence codes: IDA direct assay; ISO sequence orthology

Genes annotated directly (3):
- Bmp4 (bone morphogenetic protein 4): involved in, ISO
- Mesp1 (mesoderm posterior 1): involved in, IDA PMID:18593560
- Foxa3 (forkhead box A3): involved in, ISO
